Organism: Macaca mulatta
Source: Gene Ontology annotations
Aspect: biological process
Evidence codes: IEA electronic annotation

Genes annotated directly (1):
- BCO2 (beta-carotene oxygenase 2): involved in, IEA

Further genes annotated to more specific terms (1):
- RPE65 (retinoid isomerohydrolase RPE65)

GO term: carotenoid metabolic process
The chemical reactions and pathways involving carotenoids, tetraterpenoid compounds in which two units of 4 isoprenoid residues joined head-to-tail are themselves joined tail-to-tail.
Identifier: GO:0016116
Synonyms: carotenoid metabolism
Parent terms: is a terpenoid metabolic process
Child terms with annotated genes: carotenoid biosynthetic process (1); carotenoid catabolic process (1); xanthophyll metabolic process (2)
